# lanosterol O-acyltransferase activity

Organism: Saccharomyces cerevisiae S288C
Source: Gene Ontology annotations
Aspect: molecular function
Evidence codes: IGI genetic interaction; IMP mutant phenotype

Catalysis of the reaction: acyl-CoA + lanosterol = CoA + lanosterol ester.

Genes annotated directly (1):
- ARE1 (sterol acyltransferase): enables, IGI with ARE2 PMID:10672016; IMP PMID:10672016

Identifier: GO:0034738
Parent terms: is a sterol O-acyltransferase activity
